Gene list: abnormal joint morphology
Species: Homo sapiens
Database: Harmonizome dataset GWASdb SNP-Phenotype Associations
Description: An abnormal structure or form of the joints, i.e., one or more of the articulations where two bones join. (Human Phenotype Ontology, HP_0001367)
Link: http://jjwanglab.org/gwasdb/gwasdb2/gwasdb2/go_trait/HP:0001367
Set type: phenotype
Association: gene-phenotype associations by manual GWAS curation
Measurement: genetic association by data aggregation from genome-wide association and other genetic association studies

Genes (845):
TSBP1, BTNL2, HLA-C, IL33R, SLC2A9, HLA-DRA, HCG23, TAP2, PRRC2A, TNXB, CFB, LPP, IL18RAP, HBB, HLA-DQA2, HLA-DQB2, AGER, HLA-DQB1, NOTCH4, PBX2, HSPA1L, IL18R1, MSH5, HLA-DQA1, SLC9A4,
LY6G5C, AIF1, ABCG2, PPT2, SLC44A4, LY6G6F, C2, BLTP1, ATF6B, ATP6V1G2-DDX39B, WHR1, TRIM10, TRIM26, EGFL8, TRIM40, BAG6, HLA-DOB, APOM, SLC9A2, HLA-DPA1, RNF5, MICA, EHMT2, TRAF3IP2, GPSM3,
IL1R1, SKIC2, PTPN2, ATXN2, NFKBIE, C6orf47, PPP1R11, CCR6, TRIM15, HLA-B, ARID5B, AGBL4, IL36R, ATAT1, OR51F1, HCG18, HLA-DPB1, TRIM31, ETS1, AGPAT1, PRRT1, ZMIZ1, LOC100294145, TAGAP, VARS1,
PSORS1C1, CAMK2B, HLA-DOA, MUCL3, BRD2, HCG26, TRAF1, POLR1HASP, WWOX, SPRED2, OR51B5, STAT4, LY6G6C, MUC22, NELFE, VARS2, GDF5, PUS10, VPS52, PSMB8, MAGI3, ANXA3, GPANK1, TRIM39, MAML2,
UQCC2, IP6K3, REL, ABO, UNC5C, PTPRD, CCHCR1, ANKRD55, IL2RA, DOT1L, HLA-DMB, SH2B3, GALNT18, CD247, ATP6V1G2, RELN, PRKN, ASIC2, TNPO3, PARD3B, CNTLN, OPCML, RSBN1, MAGI2, GRIK2,
TLL1, DHX16, ATP2B4, CHST11, GLT8D1, NLGN1, YDJC, BACH2, NFKBIL1, CDH13, ALDH18A1, BCL2L15, PSMB9, PDE2A, SYNGAP1, MMEL1, CCSER2, FHIT, BCAT1, PVT1, MCCD1, CSNK2B, DDX39B, CLIC1, VWA7,
SLC9A9, LINC00578, ZBTB22, ITPR3, COL11A2, SNHG32, NCK2, ICOSLG, VPS13B, CD40, HSD17B8, LST1, AIRE, PPT1, GNL3, RTKN2, PTPN22, ICOS, PHTF1, CASTOR1, PLEK, ARHGAP31, CDKN2B-AS1, ATP8A1, UBASH3A,
CTLA4, HCG27, CHN2, KIF5A, WDFY4, LOC100287329, UBE2L3, OCA2, C5, SEC24B, PADI4, MCF2L, LRRTM4, ABCA13, PTBP3, COL6A4P1, CCL27, TNF, MBP, RPL13A, MAP3K4, MACIR, PSMA4, AVL9, FAM107A,
HIVEP3, SPSB1, ELMO1, ZKSCAN4, CNTFR, RBFOX1, DUS4L, JAKMIP1, CDSN, DOK6, NKAPL, CD84, MCTP1, COG5, ZSCAN26, PPP1R10, RNF39, TIMMDC1, RIT2, PPM1H, MICB, REEP3, OR12D3, RAB14, TNFAIP3,
GNL1, JMJD1C, CEP89, ENOX1, DENND1B, MDGA2, SLC7A1, CLSTN2, GABBR1, NRBF2, C6orf15, DDX6, ITGA4, ZNF175, SLC6A11, PGBD1, DAXX, IRF5, CTIF, KIRREL3, LOC401324, CPNE4, ASB15, PRKCH, PHACTR3,
MDC1, PDS5A, COL2A1, PSORS1C3, RPS18, TSPAN5, ZNF302, STMN2, MOB3B, TAPBP, ANK1, PAPOLA, N4BP1, FSTL5, PLEKHA1, SH3BP5, MFHAS1, SCN3A, ETFA, NAV3, TCF19, POMGNT2, RYR3, ISG20, LOC100130458,
IFI16, NRM, MYO18B, FGFR2, RCHY1, DKK3, SORBS2, MYOF, NTN1, TBC1D1, PCM1, ZNF804A, CEP128, VTCN1, ZNF165, CNTN4, IL6R, GRIN2A, SAXO1, FMN1, PRICKLE1, UBN2, PTPRT, IL11RA, SENP6,
EFEMP1, UBR2, GSAP, PON1, CTNNA3, ARHGEF3, NRG3, DNAH10, GCH1, ZKSCAN8P1, CD28, SEMA6B, TRPS1, PLEKHA7, ASTN2, HYCC1, MAST4, CATSPER3, SLC17A1, LOC643770, DCLRE1C, SPATA6L, SPATA31E1, AUP1, CNTNAP4,
TP63, TBC1D31, LEMD2, CNDP1, RNF115, DYNC1I1, UHRF2, HPCAL1, RNASET2, CEP43, MLN, CFL1, CACNG4, CDKN2B, ABLIM3, COL11A1, CDK6, PRKCB, CERS6, SLCO1C1, FTO, CAMK2D, DNAI1, ACER1, ACAN,
SPTLC3, THSD7B, LAMA1, ADGRB3, AHCTF1, NGF, TSPYL5, ENAH, MRPS31, SCN7A, BLK, ZBTB38, USP3, ENHO, OR2W1, RBFOX2, BAX, SPSB4, PAPOLG, PEAK1, BLM, DSCAM, TUSC3, HLCS, EIF3F,
MN1, LGI1, TUT7, TRHDE, DDC, ALPL, PRKCE, SLC71A2, GSN, PARVA, PPP1R18, OLFM3, SPCS2, TNR, PPP2R3C, NR1I2, LZTR1, LOC100505938, MSRA, EMILIN2, WWC1, ARL15, SLAIN2, HSPA14, TRIM41,
OR51E2, TAF1B, NHERF1, CDH5, SULT2B1, CCDC91, RGMA, NRP1, CTNND2, CDNF, ERBB4, SPHKAP, EIF4E3, APCDD1, NACA2, EDAR, WIPF1, OSBPL2, HLA-F-AS1, TGFBR3, PPA2, NTMT1, LOC285819, MMP16, ADAMTS1,
ERCC4, GNAO1, LIMS1, ALDH1A2, BAZ1A, CCDC38, GNA14, RASSF8, GRK5, C9orf152, ANAPC4, SHKBP1, SEC14L5, GRIK4, MAST2, SLC9A8, MPRIP, EMSY, FOXO1, ARB2A, LOC100506446, PADI2, YTHDC2, TMEM135, FAM135B,
SLC24A3, DIS3L2, DEPDC5, NPAT, ATP10D, DNAH8, CHRND, FRA10AC1, PLXNA4, LOC100507175, MTHFD1L, SLC22A11, LLGL1, TRPC1, POU5F1, CNNM1, PLEKHA6, SCML4, KAZN, CREB3L2, FAM53B, ZNF438, PDC, IDE, MUS81,
PALM2AKAP2, PCDH9, PSMB2, CALCR, AMFR, INF2, LOC643542, ELF5, RNF152, LY6G6D, ELOVL6, MYH13, NELL1, JAZF1, NTM, MICAL3, CDC42BPB, MARCHF8, COL28A1, ANTXR2, CAPN7, FBN2, CNTN5, KANSL1L, CIAPIN1,
TATDN3, NPAS2, EFNA5, MAP2K6, RIN3, SLC39A11, STON2, ANKRD12, GPR137B, EPAS1, KCNJ6, VIT, LAMB4, NELL2, RAB5A, FIBP, GET1, CELF2, OARD1, LRP11, COA8, WDR7, NRP2, NACC1, TGFB2,
MEIS1, MTMR10, DAB2IP, LOC100128714, PLCB1, HNMT, DLG2, LOC729506, SOX5, SGCD, LAMA3, CSN1S2AP, POLR2C, WDR62, ST6GAL1, PHF2, TSHZ2, STAC, TCF12, TBC1D8, MUC21, CHGB, IL1RAP, SCCPDH, REST,
KIF26B, KLHL3, SHISA9, HLA-DMA, CLEC2D, DGKB, DLGAP1, PID1, HNRNPUL1, MACF1, BDKRB2, ADARB2, MMP20, ZFP57, HM13, THYN1, TPTEP1, DMRTB1, ETV7, RNLS, OR13D1, THADA, OR8A1, ADRA1B, IL23R,
ANO2, TCF4, ACMSD, CLASP2, ARID1B, KIAA1217, SLCO1B7, MKRN2, RWDD4, PANK4, PEBP4, WSCD2, GRAMD1C, PPHLN1, ABR, VSTM4, GABRG3, ADAD1, MOG, ZNF460, ABCB1, SWAP70, GRAMD4, PTPRC, SH3BP2,
LOC648987, KCNS3, TTC28, NHSL1, DPP10, ZSCAN23, ELL, CDH23, RYR2, ZNF329, KCNH5, CLEC4A, MGLL, PRKG1, SLAMF6, CETP, CYFIP1, ANXA6, LOC400927, LINC01587, PTCD3, RAF1, ATP6V1B1, ALOX5, SEMA6D,
NRG1, CSMD1, PRMT1, ATP9A, TLK1, ADGRE4P, NOX3, GRM7, NUP58, DCLK1, CARM1, LOC285423, PDE1B, FUT2, PLPPR5, DPY19L1P1, DDX31, TMEM232, AP3D1, STPG2, KCMF1, PCSK2, FARP1, LRP1B, CCDC170,
MCC, RPS6KB1, JDP2, COL1A2, ZNF160, RPS6KA2, CTNNA2, DEPTOR, TSPAN9, RAP1GAP2, PMP22, ATG5, ADGRL4, FOXP1, ALDH1L1, PTPRS, RAC1, LIMCH1, MACROD2, ZNF365, LOC100288974, CARD8, IGSF5, ALOX15, FER,
RCOR1, AHI1, PXT1, XYLT1, EPHA5, TMEM51, SLX4IP, TMEM178A, AQR, GAD2, COG6, LOC100505718, LTF, TMEM132C, AMBRA1, ADGRV1, EXPH5, CELF6, PAIP2B, TSNARE1, SAMD12, SPTBN1, LRRFIP1, BOLA3-DT, KCNT2,
BBOX1, TBX21, GFRA1, GSDMB, LMNTD1, ZFAND4, NPAS3, MBL2, GTF3C3, IL2RB, SIGLEC6, TPH2, LINGO2, PSAT1, LHFPL6, FNDC1, CPVL, ZNF516, LOC285889, GALNTL6, OLFM4, ABTB3, ZNF608, CACHD1, PRKCA,
PITRM1, CACNA2D3, EYA4, LARGE1, ARHGAP8, PLA2G4E, NAALADL2, C8orf34, SGF29, CAMK1D, PCID2, UPF2, ISM1, BRI3BP, WARS2, ERC2, LINC01121, IL20RA, OR51A7, SMCO4, SEMA5A, DAB1, AUTS2, GOSR1, CDKAL1,
COL14A1, TNFRSF1B, FABP6, NTRK2, EFCAB11, METAP1D, CDK14, PROX1-AS1, GLRA3, ARHGAP44, ASIC5, EXT1, TACC2, PDGFD, SCHIP1, PLD5, CYP4F8, TRIOBP, ROBO2, FGF1, CCDC148, CNTN6, ADGRL2, MCUB, ELK3,
ITK, PKM, CNBD1, CRMP1, RAE1, MEG8, FCRLA, GPR37L1, IQCJ, IQCJ-SCHIP1, TPST2, SYT6, LOC730102, ASB13, PHLDB2, MCF2L2, ALKBH8, ANK2, GRM8, SLC24A4, NOL10, ZNRF3, SH3YL1, GOLIM4, TMEM176A,
REC114, LRRC69, PDSS2, NUP93, TEC, GCKR, PDZD2, GPR176, SLC6A1, AKNA, TVP23C, KLHL28, ROR2, OBSCN, TLCD3A, CHFR, LOC283299, MYO9A, FAM167A, ENPP6, MAMDC2, TNN, NOS1AP, ENPP2, FMN2,
LMX1A, PARP6, NFIA, CSF1R, CUL5, N4BP2, ADAM19, AGBL1, GIGYF2, KCNA2, CLDN10, OR51B6, BPGM, SMC5, RRAGD, PLCXD2, ABHD10, ARHGAP25, SLC26A7, PDE1C
